T cell receptor V(D)J recombination
Mus musculus, Gene Ontology annotations

The process in which T cell receptor V, D, and J, or V and J gene segments, depending on the specific locus, are recombined within a single locus utilizing the conserved heptamer and nonomer recombination signal sequences (RSS).

Identifier: GO:0033153
Synonyms: T cell receptor V(D)J joining; T-cell receptor V(D)J recombination; TCR V(D)J recombination
Parent terms: is a somatic recombination of T cell receptor gene segments; is a V(D)J recombination
Aspect: biological process
Evidence codes: IGI genetic interaction; IMP mutant phenotype

Genes annotated directly (5):
- Lef1 (lymphoid enhancer binding factor 1): acts upstream of or within, IGI with Tcf7 PMID:9462507
- Tcf7 (transcription factor 7, T cell specific): acts upstream of or within, IGI with Lef1 PMID:9462507
- Lig4 (ligase IV, DNA, ATP-dependent): acts upstream of or within, IMP (occurs in T cell) PMID:10911993
- Prkdc (protein kinase, DNA activated, catalytic polypeptide): acts upstream of or within, IMP (occurs in thymus) PMID:9768755
- Bcl11b (B cell leukemia/lymphoma 11B): acts upstream of or within, IMP (occurs in T cell; occurs in thymus) PMID:12717433
